Organism: Homo sapiens
Source: miEAA, GO Annotations indirect mature

microRNAs (266):
hsa-let-7b-5p, hsa-miR-1-3p, hsa-miR-103a-2-5p, hsa-miR-106a-5p, hsa-miR-106b-5p, hsa-miR-10a-3p, hsa-miR-10b-5p, hsa-miR-1178-3p, hsa-miR-1180-5p, hsa-miR-1183, hsa-miR-1208, hsa-miR-124-3p, hsa-miR-1249-5p, hsa-miR-1252-5p, hsa-miR-1253, hsa-miR-1273h-5p, hsa-miR-129-5p, hsa-miR-1304-3p, hsa-miR-1321, hsa-miR-143-3p, hsa-miR-145-5p, hsa-miR-1468-3p, hsa-miR-146a-5p, hsa-miR-148b-3p, hsa-miR-149-3p,
hsa-miR-155-5p, hsa-miR-17-3p, hsa-miR-17-5p, hsa-miR-181a-2-3p, hsa-miR-181a-5p, hsa-miR-1827, hsa-miR-183-5p, hsa-miR-184, hsa-miR-185-5p, hsa-miR-202-5p, hsa-miR-204-5p, hsa-miR-205-5p, hsa-miR-206, hsa-miR-20a-5p, hsa-miR-20b-3p, hsa-miR-20b-5p, hsa-miR-21-5p, hsa-miR-211-5p, hsa-miR-218-5p, hsa-miR-24-3p, hsa-miR-26b-5p, hsa-miR-29a-5p, hsa-miR-30a-3p, hsa-miR-30a-5p, hsa-miR-30b-3p,
hsa-miR-30b-5p, hsa-miR-30c-5p, hsa-miR-30d-5p, hsa-miR-30e-5p, hsa-miR-31-5p, hsa-miR-3124-3p, hsa-miR-3127-3p, hsa-miR-3154, hsa-miR-3157-5p, hsa-miR-3160-3p, hsa-miR-3163, hsa-miR-3174, hsa-miR-3175, hsa-miR-3179, hsa-miR-3180-5p, hsa-miR-3185, hsa-miR-3189-5p, hsa-miR-3192-5p, hsa-miR-3202, hsa-miR-320a-3p, hsa-miR-324-3p, hsa-miR-324-5p, hsa-miR-329-3p, hsa-miR-335-5p, hsa-miR-337-3p,
hsa-miR-33a-3p, hsa-miR-340-5p, hsa-miR-345-5p, hsa-miR-34a-5p, hsa-miR-3609, hsa-miR-361-3p, hsa-miR-3612, hsa-miR-362-3p, hsa-miR-3667-5p, hsa-miR-3689a-3p, hsa-miR-3689b-3p, hsa-miR-3689c, hsa-miR-3689d, hsa-miR-369-3p, hsa-miR-374a-5p, hsa-miR-376a-3p, hsa-miR-377-5p, hsa-miR-3910, hsa-miR-3920, hsa-miR-3922-5p, hsa-miR-3941, hsa-miR-3977, hsa-miR-409-3p, hsa-miR-4256, hsa-miR-4261,
hsa-miR-4310, hsa-miR-4311, hsa-miR-4443, hsa-miR-4476, hsa-miR-4487, hsa-miR-4496, hsa-miR-4510, hsa-miR-4512, hsa-miR-451b, hsa-miR-4536-5p, hsa-miR-466, hsa-miR-4671-5p, hsa-miR-4672, hsa-miR-4687-5p, hsa-miR-4690-5p, hsa-miR-4700-3p, hsa-miR-4704-5p, hsa-miR-4706, hsa-miR-4707-5p, hsa-miR-4714-3p, hsa-miR-4728-5p, hsa-miR-4739, hsa-miR-4749-5p, hsa-miR-4750-3p, hsa-miR-4755-5p,
hsa-miR-4756-5p, hsa-miR-4758-3p, hsa-miR-4762-3p, hsa-miR-4777-5p, hsa-miR-4789-3p, hsa-miR-4796-3p, hsa-miR-4797-3p, hsa-miR-485-5p, hsa-miR-489-3p, hsa-miR-490-3p, hsa-miR-493-3p, hsa-miR-496, hsa-miR-5006-3p, hsa-miR-5093, hsa-miR-514a-3p, hsa-miR-514b-3p, hsa-miR-515-5p, hsa-miR-5189-3p, hsa-miR-518d-5p, hsa-miR-518e-5p, hsa-miR-518f-5p, hsa-miR-519a-3p, hsa-miR-519a-5p, hsa-miR-519b-3p, hsa-miR-519b-5p,
hsa-miR-519c-3p, hsa-miR-519c-5p, hsa-miR-519d-3p, hsa-miR-519e-5p, hsa-miR-520a-5p, hsa-miR-520c-5p, hsa-miR-522-5p, hsa-miR-523-5p, hsa-miR-525-5p, hsa-miR-526a-5p, hsa-miR-526b-3p, hsa-miR-526b-5p, hsa-miR-532-3p, hsa-miR-548ac, hsa-miR-548ah-5p, hsa-miR-548an, hsa-miR-548as-3p, hsa-miR-548az-5p, hsa-miR-548bb-3p, hsa-miR-548c-3p, hsa-miR-548d-3p, hsa-miR-548e-5p, hsa-miR-548h-3p, hsa-miR-548l, hsa-miR-548n,
hsa-miR-548p, hsa-miR-548t-5p, hsa-miR-548z, hsa-miR-552-3p, hsa-miR-5571-5p, hsa-miR-558, hsa-miR-5580-5p, hsa-miR-5587-3p, hsa-miR-5681a, hsa-miR-5692a, hsa-miR-5692b, hsa-miR-5692c, hsa-miR-5699-5p, hsa-miR-578, hsa-miR-580-5p, hsa-miR-603, hsa-miR-6073, hsa-miR-6086, hsa-miR-6124, hsa-miR-6127, hsa-miR-6129, hsa-miR-613, hsa-miR-6130, hsa-miR-6133, hsa-miR-6134,
hsa-miR-623, hsa-miR-629-3p, hsa-miR-6499-3p, hsa-miR-650, hsa-miR-6504-3p, hsa-miR-6505-5p, hsa-miR-6507-3p, hsa-miR-6508-5p, hsa-miR-6509-3p, hsa-miR-651-3p, hsa-miR-6512-5p, hsa-miR-652-3p, hsa-miR-655-5p, hsa-miR-656-3p, hsa-miR-6731-3p, hsa-miR-6731-5p, hsa-miR-6734-3p, hsa-miR-6746-5p, hsa-miR-6756-3p, hsa-miR-6758-3p, hsa-miR-6760-3p, hsa-miR-6760-5p, hsa-miR-6763-3p, hsa-miR-6768-5p, hsa-miR-6769a-3p,
hsa-miR-6770-5p, hsa-miR-6771-5p, hsa-miR-6779-5p, hsa-miR-6780a-5p, hsa-miR-6785-5p, hsa-miR-6797-5p, hsa-miR-6799-5p, hsa-miR-6815-3p, hsa-miR-6818-5p, hsa-miR-6825-5p, hsa-miR-6826-5p, hsa-miR-6832-3p, hsa-miR-6844, hsa-miR-6851-3p, hsa-miR-6851-5p, hsa-miR-6873-5p, hsa-miR-6876-5p, hsa-miR-6878-5p, hsa-miR-6880-5p, hsa-miR-6883-5p, hsa-miR-6884-5p, hsa-miR-6885-3p, hsa-miR-7106-5p, hsa-miR-7111-5p, hsa-miR-7114-3p,
hsa-miR-7157-5p, hsa-miR-744-5p, hsa-miR-766-5p, hsa-miR-7847-3p, hsa-miR-7851-3p, hsa-miR-7975, hsa-miR-8067, hsa-miR-8085, hsa-miR-8485, hsa-miR-875-3p, hsa-miR-877-5p, hsa-miR-889-3p, hsa-miR-9-3p, hsa-miR-9-5p, hsa-miR-921, hsa-miR-93-5p

microRNA set: calcineurin-NFAT signaling cascade (GO:0033173)
